# glycerophospholipid phospholipase A1 activity

Organism: Xenopus laevis
Source: Gene Ontology annotations
Aspect: molecular function
Evidence codes: IEA electronic annotation

Catalysis of the reaction: a 1,2-diacyl-sn-glycero-3-phospholipid + H2O = a 2-acyl-sn-glycero-3-phospholipid + a fatty acid + H+. Note that the substrate has a diacyl group attached to the glycerol group.

Genes annotated directly: enables, IEA (5):
abhd1, abhd3.L, lipc.S, abhd3.S, abhd1.S

Identifier: GO:0008970
Parent terms: is a A1-type glycerophospholipase activity
